ZNF778 (zinc finger protein 778)
Homo sapiens, ChEA3 tissue library, adipose

Content: genes co-expressed with the factor in samples of this tissue

Co-expressed genes (300):
METTL6, CRPPA, HRK, KDM4A, CH17-64J14.4, METTL8, OAZ3, SCLY, CSTF1, BACH2, AMFR, FBXW11, B3GALT1, CTD-3088G3.8, DHX33, NKAP, ZNF43, FEM1A, TMEM213, ZSCAN2, CTD-2265D6.2, LA16C-431H6.6, SUGT1P1, SLC38A6, OR7E126P,
SNAI3, AC002429.5, COG2, RP11-449H3.3, VENTX, FAM86C2P, TIGD2, RP11-15B24.5, CYP2G1P, LINC00431, MTATP6P2, ZNF510, H2BC26, UBIAD1, AC006116.27, PARD6G, TUBD1, THAP3, RP11-315D16.2, CDKL4, ZSCAN29, PPP1R26P4, LAMB4, AC004158.1, ABCA13,
RP11-325P15.1, POGLUT1, MRPS21P1, RP11-424C20.2, THAP12P2, ATP2C2, ZSCAN5A, RAD54L2, PLD5, XK, FSD1, ZNF876P, GDPD1, PIGA, CABP4, DCDC2, COL19A1, UBQLNL, NOL9, STOX2, TAT, MRPL48, TP53TG3D, DCUN1D3, ENO4,
AKAP19, RP11-705C15.2, BCORP1, TPH1, DHODH, ZNF625, DNAAF19, SLC24A1, XKR4, SUZ12P1, PDGFC, HPSE, RP5-877J2.1, ZNF641, RP11-1277A3.2, VSIG2, SLC67A1-AS, DELEC1, ARHGEF38, FBXO24, STXBP4, GANC, DCP1A, CTC-281F24.3, PEX13,
LNX2, SRBD1, STUM, NOM1, PCDHGB2, DNASE1, ABHD5, MSX1, FBXL13, ARGFXP1, ZNF528, GOLGA2P5, RGS9, CACNB2, ALG10, LAGE3, DUSP19, WDR76, XKR8, MBL1P, PIGM, STAG3L2, STPG2, GTF3C2, AC004076.9,
FAM74A4, LRP2BP, BEND3, RP11-542C16.2, MDM2, ZC3HAV1, RBM23, CACNA1E, SENP5, ZNF322, FOXF2, CWC15, ZNF200, CUL9, MALRD1, ZNF492, RPS7P1, EML6, RP11-234A1.1, Z97634.3, STK4, PRTG, CA14, WNT3, RP11-756P10.3,
NAA80, MGA, RP11-680E19.1, HDX, RP11-174O3.3, RP11-553P9.1, ACOT11, RP11-495P10.10, TTC39B, NOCT, DUSP11, LYSMD3, GCNT3, ZMYND10, ZNF790, PSMC1P2, EEF1A1P25, CCDC127, ATP8A2, FTH1P11, REP15, RP11-488C13.1, CRB1, ZBED1, NFATC3,
TMEM239, RP11-1415C14.4, GPBAR1, ZNF483, CATIP, RBFOX3, RP1-34L19.1, VDAC1P8, RBM22P2, CASK, RP11-101E3.5, ZNF573, EEF1A1P33, RP11-571F15.3, KRT18P5, RNF123, BEND3P1, CFAP107, TMEM154, SETP5, SYNJ2BP-COX16, RP11-15G8.1, ARHGAP10, RP11-611O2.3, RP1-296G17.3,
NR6A1, SYP, ZNF321P, PABPC1L2A, MKRN9P, CCNB3P1, EFR3B, BRD7P1, IPO5P1, GUSBP2, TTC39C, PLEKHG1, BEND2, RRN3P2, RPS13P2, AGO2, BRI3BP, SLC52A1, AC012454.4, WBP2NL, DOK5, C10orf67, FLRT1, EMC3-AS1, LRRC19,
AICDA, ZNF891, MIP, FAUP1, CEP85L, RP11-484L7.1, KCNN3, ZNF285, RP11-451G4.2, AOC1, NOL4, MEIOSIN, KB-1980E6.2, POU2F3, RSKR, NRF1, RP3-347M6.2, TTC5, PRIM2, METTL16, MIDEAS, DNAL4, AC243587.1, HMGN2P5, SLC18A1,
CHFR, CH17-385C13.2, PEAK3, NIFKP4, RP11-548H18.2, CCDC180, ADD2, IFT38, SMIM18, LPAR3, OTUD4P1, RPL7P10, ZNF816, RP11-525E9.1, WDR36, GJA1P1, MAPKBP1, RPL6P2, TAS2R3, NEUROD1, SULT1A1, RP11-44F14.1, EAF1, NUGGC, AKNAD1,
AP004289.2, CTB-60B18.10, OR7E55P, CYP51A1P2, RP11-423E7.1, ZYG11A, THRAP3P1, TPI1P1, TNFRSF10A, PRAMEF17, MDGA2, OR7E21P, CCNL2P1, WI2-89927D4.1, ZNF154, OR7E148P, PTGES3P3, DNAJC19P1, UBE2V1P9, RP11-109N23.5, TBC1D3JP, SLC35G3, PHF5AP1, MTRF1LP2, HMGN1P30
